Set: 16597596-TableS2-4
Species: Homo sapiens
Database: Enrichr library GeneSigDB
Study: PMID:16597596
Set type: gene signatures transcribed from tables of published papers
Resource: https://pubmed.ncbi.nlm.nih.gov/22110038/

Genes (47):
ACYP1, AL132780.3, APEX1, ATIC, CCT3, CCT7, CDK4, CHEK2, COMT, DHODH, DKC1, DNAJC9, EXOSC8, FAM216A, FARSA, GART, GATD3, HNRNPAB, HOXA9, HPGDS, ILF3, MCM2, MCM3, MIPEP, MTHFD1,
NASP, NME1, NME1-NME2, ODC1, PARP1, PCNA, PMVK, POLR2F, POLR2H, POP1, RANP1, RBM14, RPP40, RRP1B, SAMM50, SCAMP3, SLC5A6, SNU13, STMN1, TSC22D2, UNG, ZMYND11
